Organism: Sus scrofa
Source: Gene Ontology annotations
Aspect: molecular function
Evidence codes: IEA electronic annotation; ISS sequence or structural similarity

Genes annotated directly (4):
- MADCAM1 (mucosal vascular addressin cell adhesion molecule 1): enables, IEA
- EMILIN1 (elastin microfibril interfacer 1): enables, IEA
- SVEP1 (sushi, von Willebrand factor type A, EGF and pentraxin domain containing 1): enables, IEA
- ITGB1 (integrin subunit beta 1): enables, IEA; ISS

GO term: integrin binding involved in cell-matrix adhesion
Any integrin binding that occurs as part of the process of cell-matrix adhesion.
Identifier: GO:0098640
Parent terms: is a integrin binding; is a cell-matrix adhesion mediator activity
